# MP:0002573 behavioral despair

Organism: Mus musculus
Source: Enrichr library MGI Mammalian Phenotype 2017
Set type: genes associated with a phenotype

Genes (27):
Cacna1c, Gabrd, Drd1, Sigmar1, Htr1a, Slc17a5, Slc17a7, St3gal4, Disc1, Pdlim5, Maged1, Slc6a4, Per3, Rln3, Serpina6, Csmd1, Cd47, Pawr, Trhr, Slc6a2, Dgcr8, Gsk3b, B3gnt2, Crhr2, Gpr26,
Sirpa, Nr4a2
